Organism: Drosophila melanogaster
Source: Gene Ontology annotations
Aspect: molecular function
Evidence codes: IPI physical interaction

Genes annotated directly (1):
- mib2 (mind bomb 2): enables, IPI with zip PMID:18216171

GO term: myosin II heavy chain binding
Binding to a heavy chain of a myosin II complex.
Identifier: GO:0032038
Parent terms: is a myosin heavy chain binding; is a myosin II binding
